Transcription factor: ZNF277 (zinc finger protein 277)
Species: Homo sapiens
Database: ChEA3, ARCHS4 co-expression library
Content: the 300 genes whose expression follows the factor's most closely across public RNA-seq samples

Co-expressed genes (300):
IGHVII-22-1, HNRNPH2, LRRC70, C2orf92, RAB18, IFT80, PRRC2A, MINK1, U2AF2, NFE2L1, TMEM259, ATXN7L3, GNB1, CIC, GANAB, UPF1, DNAJC21, BAG6, PRKCSH, NACC1, HNRNPUL1, NUCB1, TAOK2, PTPA, SNRNP70,
NELFB, ZC3H7B, LRIG2, ATN1, SCAF1, ARF3, INTS1, EIF4G1, ARHGDIA, INPPL1, PRKACA, RSL24D1, PPP1R9B, EIF3E, CFL1, SDF4, LASP1, SBF1, SKI, CDC42BPB, DGCR2, BTBD2, GSK3A, CARM1, GNB2,
ERF, DAB2IP, CLSTN1, RAB1B, SMG5, STRN4, SH3BP5L, ANKRD52, SRRM2, PIP5K1C, PPP6R1, AKT1, TMEM184B, CSNK1G2, HNRNPL, PBX2, TLE5, PRR12, ACIN1, NEURL4, BSG, SF1, UBA1, GIT1, MAP7D1,
RAVER1, PLXNB2, SCRIB, NDST1, ZNF865, CENPB, GLYR1, REXO1, DVL1, MYH9, PPP1R12C, USP5, CLPTM1, FUS, ANAPC2, DNAJC5, CLUH, TFE3, CAPNS1, CALM3, ILF3, ZDHHC8, APP, TRAF7, ATP1A1,
LENG8, KDM5C, YKT6, GRINA, CHD9, PSMD3, HNRNPUL2, MPRIP, PKN1, ACTN4, UBTF, DAZAP1, BMI1, HNRNPUL2-BSCL2, TRIM28, FLII, LMNB2, ZNF512B, DNM2, SREBF2, GTF2H2, PTPN23, TBC1D9B, MLLT1, DYNLL2,
ZMIZ2, LZTS2, AP2M1, MGAT4B, VARS1, ACADVL, RAB5C, SF3A1, MOGS, ARFGAP1, FBXL19, LMF2, SEC61A1, PNPLA6, PRPF19, CNKSR3, SZRD1, ZNF774, CNOT12, ABL1, PITPNM1, ZNF598, SORBS3, ATP6V0C, NCLN,
PXN, HDGF, MYO1C, DNAJB2, INF2, GNAI2, BCL9L, CHERP, MFN2, SUPT6H, SART1, TAF12, KLC2, FBRS, MAPK8IP3, GTF3C1, MAZ, PFKL, CEP170B, MAP4, P4HB, PCNX3, ZNG1F, GDI1, EIF4E,
MTA1, BET1, CPSF1, DCTN1, RPS6KA4, AP2A1, BCL9P1, CTDNEP1, INO80E, NOP9, CCDC90B, KLF16, CHMP4B, ARHGAP35, ADD1, MRPL42, MTCH1, TNPO2, PKM, HDLBP, WDTC1, CAPN1, CCDC122, FAM221A, HIRA,
CCAR2, DCAF15, DAG1, NCOR2, MXD4, SRRT, SF3A2, PLCB3, WIZ, MTSS2, GIPC1, ACTN1, TCF23, HPS3, ZYX, FLNA, BCAR1, AP1B1, ZBTB7B, BLTP2, RALY, SLC39A7, USP19, DNTTIP2, NXNL2,
FAM168B, CSNK1D, POM121, PIEZO1, AKT1S1, CCDC150, TLN1, KIF1C, PRRC2B, RNF187, SLC38A10, GCN1, CDK16, RANGAP1, RAB11B, TPD52L2, WDR1, EIF4H, HTN1, SH3GL1, CLCN7, SH3GLB2, PCDHA4, REPIN1, TELO2,
POLRMT, WDR31, SEC16A, GPR107, GNA11, ATAD3A, RAB35, ITPK1, PRPF8, PIK3R2, SLC2A4RG, SCYL1, ZFAND3, SLC4A2, GTF2IRD2, PGBD2, ZNF562, HCFC1, EIF5A, ZDHHC20P2, TRIM8, EEF2, FTH1P26, HNRNPAB, CHPF2,
ZNF124, CAMTA2, NIBAN2, SELENON, FASTKD1, SEPTIN9, MED25, RAI1, CFAP69, SLC27A4, EIF3C, SPATA6L, GATAD2A, ATXN2L, LSM8, DAPK3, LHFPL5, ULK1, ZNF358, GPC1, IRF2BP1, CIZ1, TAF15, BZW1, ABHD17A
